Relations of Homo sapiens RBBP5 in curated interaction databases, through Pathway Commons

RBBP5 interacts with ACACB (BioGRID) [PMID 37689310]; ACTB (DIP) [PMID 19047629, 19433796]; AGO2 (BioGRID) [PMID 28813667]; AHCY (IntAct) [PMID 28877994]; AKAP8 (IntAct/DIP) [PMID 23995757]; AKT1 (IntAct/BioGRID) [PMID 32707033]; ANKRD9 (BioGRID) [PMID 33961781]; AR (BioGRID) [PMID 33640491]; ARID1A (BioGRID) [PMID 37689310]; ASCL2 (BioGRID) [PMID 12482968]; ASH2L (IntAct/DIP/BioGRID/HPRD) [PMID 12482968, 15199122, 15960974, 16253997, 16603732, 16878130 and 30 more]; ATN1 (BioGRID) [PMID 33961781]; BAZ2B (BioGRID) [PMID 37689310]; BIRC3 (BioGRID) [PMID 30948266]; BLM (BioGRID) [PMID 37689310]; BOD1 (BioGRID) [PMID 23508102, 33961781]; BOD1L1 (IntAct/BioGRID) [PMID 23508102, 24981860, 26496610, 31076518, 33961781, 35831314]; BPTF (DIP) [PMID 23995757]; BRCA1 (BioGRID) [PMID 26831064]; BRD4 (BioGRID) [PMID 32416067]; BST2 (IntAct/BioGRID) [PMID 30021884]; BUB3 (BioGRID) [PMID 24981860]; C17orf49 (DIP) [PMID 23995757]; C9orf78 (BioGRID) [PMID 35241646]; CBX1 (IntAct/BioGRID) [PMID 26496610].
RBBP5 interacts with CCAR2 (BioGRID) [PMID 19131338]; CCNT2 (BioGRID) [PMID 37689310]; CDC27 (BioGRID) [PMID 32076268]; CDC5L (IntAct/BioGRID) [PMID 20467437]; CDC73 (IntAct/DIP/BioGRID) [PMID 19136632]; CHD3 (BioGRID) [PMID 35831314]; CHD7 (BioGRID) [PMID 24705355]; CHD8 (IntAct/BioGRID) [PMID 20085832, 24705355, 35831314]; CIT (BioGRID) [PMID 31586073]; CPSF1 (DIP) [PMID 19136632]; CPSF2 (DIP/BioGRID) [PMID 19136632, 35831314]; CREBBP (BioGRID) [PMID 27566588]; CSNK1E (IntAct/BioGRID) [PMID 32707033]; CSNK2A1 (IntAct/BioGRID) [PMID 27705803, 31076518]; CSNK2A2 (IntAct/BioGRID) [PMID 27705803]; CSNK2B (BioGRID) [PMID 33961781]; CSTF2 (DIP) [PMID 19136632]; CSTF3 (DIP) [PMID 19136632]; CTBP1 (IntAct/BioGRID) [PMID 21900206]; CTNNB1 (BioGRID) [PMID 16510874, 16510875, 20937768]; CTR9 (DIP) [PMID 19136632]; CTTN (IntAct) [PMID 28877994]; CUL3 (BioGRID) [PMID 35563538]; CUL4A (IntAct/BioGRID) [PMID 17041588, 35831314]; CUL4B (IntAct/BioGRID) [PMID 17041588].
RBBP5 interacts with CXXC1 (IntAct/DIP/BioGRID/HPRD) [PMID 16253997, 18082152, 18680430, 19410543, 19433449, 20305087 and 9 more]; DCAF13 (BioGRID) [PMID 37689310]; DCAF4 (BioGRID) [PMID 30945288]; DDB1 (IntAct/BioGRID) [PMID 17041588, 35831314]; DDX18 (BioGRID) [PMID 37689310]; DHX38 (BioGRID) [PMID 22939629]; DISC1 (IntAct/BioGRID) [PMID 29961565]; DKC1 (BioGRID) [PMID 37689310]; DPY30 (IntAct/DIP/BioGRID) [PMID 17500065, 19047629, 19556245, 20305087, 22231400, 23508102 and 5 more]; DSP (BioGRID) [PMID 37689310]; DYRK2 (IntAct/BioGRID) [PMID 32707033]; E2F4 (BIND) [PMID 11799066]; EFTUD2 (BioGRID) [PMID 35831314]; ELAVL1 (BioGRID) [PMID 19322201]; ELF1 (IntAct/BioGRID) [PMID 35140242]; ELF2 (IntAct/BioGRID) [PMID 35140242]; ELF4 (IntAct/BioGRID) [PMID 35140242]; ELK3 (IntAct/BioGRID) [PMID 35140242]; EMSY (IntAct/BioGRID) [PMID 19131338]; EP300 (BioGRID) [PMID 23870121, 33742100]; EPB41L5 (BioGRID) [PMID 33961781]; ESR1 (IntAct/BioGRID/HPRD) [PMID 16603732, 21502505, 31527615]; FANCI (BioGRID) [PMID 37689310]; FERMT3 (IntAct/BioGRID) [PMID 26496610]; FIP1L1 (DIP) [PMID 19136632].
RBBP5 interacts with FLNA (BioGRID) [PMID 37689310]; FOS (IntAct/BioGRID) [PMID 35140242]; FOXK2 (IntAct/BioGRID) [PMID 25609649]; FOXQ1 (IntAct/BioGRID) [PMID 25609649]; FRG1 (BioGRID) [PMID 37689310]; GATA2 (IntAct/BioGRID) [PMID 35140242]; GATAD2A (BioGRID) [PMID 35831314, 37689310]; GLI3 (BioGRID) [PMID 37689310]; GNL2 (BioGRID) [PMID 37689310]; GPATCH1 (BioGRID) [PMID 37689310]; GRHL1 (IntAct) [PMID 35013237]; H1-0 (BioGRID) [PMID 35271311, 37689310]; H1-1 (BioGRID) [PMID 37689310]; H1-4 (BioGRID) [PMID 37689310]; H2AC12 (BioGRID) [PMID 37689310]; H2AC4 (BioGRID) [PMID 27248496]; H2AC8 (BioGRID) [PMID 27248496]; H2AZ1 (BioGRID) [PMID 35271311]; H2BC10 (BioGRID) [PMID 34079125]; H2BC21 (BioGRID) [PMID 35271311]; H2BC3 (BioGRID) [PMID 27248496]; H2BC4 (BioGRID) [PMID 34079125]; H2BC6 (BioGRID) [PMID 34079125]; H2BC7 (BioGRID) [PMID 34079125]; H2BC8 (BioGRID) [PMID 34079125].
RBBP5 interacts with H3-3A (IntAct/BioGRID) [PMID 19556245, 36089195]; H3-3B (IntAct/BioGRID) [PMID 19556245, 36089195]; H3-4 (BioGRID) [PMID 21124902]; H3C1 (IntAct/BioGRID) [PMID 29568061, 36089195]; H3C10 (IntAct/BioGRID) [PMID 29568061, 36089195]; H3C11 (IntAct/BioGRID) [PMID 29568061, 36089195]; H3C12 (IntAct/BioGRID) [PMID 29568061, 36089195]; H3C13 (IntAct/BioGRID) [PMID 12482968, 19556245]; H3C14 (IntAct/BioGRID) [PMID 12482968, 19556245]; H3C15 (IntAct/BioGRID) [PMID 12482968, 19556245]; H3C2 (IntAct/BioGRID) [PMID 29568061, 36089195]; H3C3 (IntAct/BioGRID) [PMID 29568061, 36089195]; H3C4 (IntAct/BioGRID) [PMID 29568061, 36089195]; H3C6 (IntAct/BioGRID) [PMID 29568061, 36089195]; H3C7 (IntAct/BioGRID) [PMID 29568061, 36089195]; H3C8 (IntAct/BioGRID) [PMID 29568061, 36089195]; H4C1 (BioGRID) [PMID 27248496, 30804502]; H4C11 (BioGRID) [PMID 27248496, 30804502]; H4C12 (BioGRID) [PMID 27248496, 30804502]; H4C13 (BioGRID) [PMID 27248496, 30804502]; H4C14 (BioGRID) [PMID 27248496, 30804502]; H4C15 (BioGRID) [PMID 27248496, 30804502]; H4C16 (BioGRID) [PMID 27248496, 30804502]; H4C2 (BioGRID) [PMID 27248496, 30804502]; H4C3 (BioGRID) [PMID 27248496, 30804502].
RBBP5 interacts with H4C4 (BioGRID) [PMID 27248496, 30804502]; H4C5 (BioGRID) [PMID 27248496, 30804502]; H4C6 (BioGRID) [PMID 27248496, 30804502]; H4C8 (BioGRID) [PMID 27248496, 30804502]; H4C9 (BioGRID) [PMID 27248496, 30804502]; HCFC1 (DIP/BioGRID/HPRD) [PMID 15199122, 20305087, 22939629, 23508102, 23995757, 24981860 and 3 more]; HCFC2 (IntAct/BioGRID) [PMID 15199122, 23508102, 24981860, 28514442, 31076518, 33961781]; HDAC1 (BioGRID) [PMID 35831314]; HDAC2 (BioGRID) [PMID 35831314]; HEXIM1 (HPRD) [PMID 15199122, 16253997, 16603732, 17500065]; HLTF (BioGRID) [PMID 37689310]; HMGA1 (BioGRID) [PMID 35271311]; HMGN5 (BioGRID) [PMID 35271311]; HMGXB4 (DIP) [PMID 23995757]; HNF1B (IntAct/BioGRID) [PMID 35140242]; HNF4A (IntAct/BioGRID) [PMID 35140242]; HNRNPF (DIP) [PMID 23995757]; HSPA1A (BioGRID) [PMID 31076518]; HSPA1B (BioGRID) [PMID 31076518]; HSPA4 (BioGRID) [PMID 35831314]; HSPA7 (BioGRID) [PMID 31076518]; INCENP (BioGRID) [PMID 37689310]; INSRR (BioGRID) [PMID 33961781]; IRF2 (IntAct/BioGRID) [PMID 30833792]; KANSL1 (BioGRID) [PMID 21502505, 24981860].
RBBP5 interacts with KANSL2 (BioGRID) [PMID 24981860]; KANSL3 (BioGRID) [PMID 24981860]; KAT14 (BioGRID) [PMID 24981860]; KAT8 (IntAct/BioGRID) [PMID 15960975, 24981860]; KCTD10 (BioGRID) [PMID 31280863]; KDM1A (BioGRID) [PMID 35831314]; KDM2A (IntAct/BioGRID) [PMID 24981860, 37689310]; KDM3A (BioGRID) [PMID 37689310]; KDM4B (BioGRID) [PMID 21502505]; KDM6A (IntAct/DIP/BioGRID) [PMID 17178841, 17500065, 17761849, 17825402, 19047629, 19433796 and 5 more]; KDM6B (BioGRID) [PMID 17825402]; KHSRP (DIP) [PMID 23995757]; KIF22 (BioGRID) [PMID 37689310]; KLC2 (BioGRID) [PMID 22939629]; KLF5 (IntAct/BioGRID) [PMID 35140242]; KMT2A (BIND/IntAct/DIP/BioGRID/HPRD) [PMID 15199122, 15960975, 16878130, 16892064, 19556245, 20064463 and 17 more]; KMT2B (IntAct/DIP/BioGRID/HPRD) [PMID 17500065, 19047629, 19433796, 21502505, 23508102, 23995757 and 6 more]; KMT2C (IntAct/DIP/BioGRID/HPRD) [PMID 12482968, 17500065, 19047629, 19136632, 19433796, 23508102 and 9 more]; KMT2D (IntAct/DIP/BioGRID/HPRD) [PMID 12482968, 15960974, 16603732, 17178841, 17500065, 17925232 and 11 more]; KPNA2 (BioGRID) [PMID 31076518]; KPRP (BioGRID) [PMID 37689310]; LEO1 (DIP) [PMID 19136632]; LHX2 (IntAct/BioGRID) [PMID 35140242]; LHX3 (IntAct/BioGRID) [PMID 35140242]; MAFA (BioGRID) [PMID 26180087].
RBBP5 interacts with MAFB (BioGRID) [PMID 26180087]; MAP1B (DIP) [PMID 23995757]; MAP1S (BioGRID) [PMID 31076518]; MAX (BioGRID) [PMID 35831314]; MBD3 (BioGRID) [PMID 35831314]; MBIP (BioGRID) [PMID 24981860, 33961781, 37689310]; MCRS1 (BioGRID) [PMID 24981860]; MECP2 (BioGRID) [PMID 37689310]; MED23 (BioGRID) [PMID 37689310]; MEF2D (BioGRID) [PMID 18026121]; MEN1 (IntAct/DIP/BioGRID/HPRD) [PMID 14992727, 15199122, 17050672, 23508102, 23995757, 24981860 and 1 more]; MGA (BioGRID) [PMID 35831314]; MICU2 (BioGRID) [PMID 33961781]; MIOS (BioGRID) [PMID 33961781]; MKI67 (IntAct/BioGRID) [PMID 26949251]; MORC2 (BioGRID) [PMID 37689310]; MRE11 (IntAct) [PMID 17500065]; MTA2 (DIP/BioGRID) [PMID 23995757, 35831314]; MYB (BioGRID) [PMID 20093773]; MYC (IntAct/BioGRID) [PMID 35140242]; MYH7B (IntAct/BioGRID) [PMID 26496610]; MYOD1 (IntAct/BioGRID) [PMID 35140242]; NANOG (BioGRID) [PMID 26687479]; NAPA (IntAct) [PMID 28877994]; NAPG (IntAct) [PMID 28877994].
RBBP5 interacts with NAT10 (BioGRID) [PMID 28813667]; NBN (IntAct) [PMID 17500065]; NCOA6 (IntAct/DIP/BioGRID/HPRD) [PMID 12482968, 17178841, 17500065, 17925232, 19047629, 19433796 and 4 more]; NFIX (IntAct/BioGRID) [PMID 35140242]; NIFK (BioGRID) [PMID 37689310]; NOP58 (BioGRID) [PMID 37689310]; NUCKS1 (BioGRID) [PMID 35271311, 35831314]; NUMA1 (BioGRID) [PMID 35271311]; NUP43 (BioGRID) [PMID 37689310]; OGT (IntAct/BioGRID) [PMID 23353889, 23508102, 27705803, 31076518, 35831314]; PAGR1 (IntAct/BioGRID/HPRD) [PMID 17500065, 23508102, 24981860]; PAPOLG (BioGRID) [PMID 37689310]; PAX6 (IntAct/BioGRID) [PMID 35140242]; PAX8 (IntAct/BioGRID) [PMID 35140242]; PAXIP1 (IntAct/DIP/BioGRID/HPRD) [PMID 17178841, 17500065, 17925232, 19047629, 19433796, 23508102 and 4 more]; PDPK1 (BioGRID) [PMID 33961781]; PELP1 (BioGRID) [PMID 35831314]; PHGDH (IntAct) [PMID 28877994]; PHKB (BioGRID) [PMID 35831314]; PKN1 (BioGRID) [PMID 24793694]; PLEKHA4 (BioGRID) [PMID 31091453]; PLEKHA7 (IntAct) [PMID 28877994]; POLK (BioGRID) [PMID 37689310]; POLR2B (BioGRID) [PMID 35831314]; PPARG (IntAct/DIP/BioGRID) [PMID 19047629, 24368734].
RBBP5 interacts with PPIL2 (BioGRID) [PMID 37689310]; PPP5C (IntAct/BioGRID) [PMID 28330616]; PPP6R3 (BioGRID) [PMID 35831314]; PRKN (BioGRID) [PMID 35256949, 35509820]; PRMT5 (BioGRID) [PMID 35831314]; PRP4K (BioGRID) [PMID 35831314]; PRPF18 (BioGRID) [PMID 37689310]; PRPF31 (BioGRID) [PMID 35831314]; PSIP1 (DIP/BioGRID) [PMID 23508102, 23995757, 35831314]; PSMA3 (BioGRID) [PMID 22079093]; PTEN (BioGRID) [PMID 31685992]; PYGO2 (BioGRID) [PMID 20937768]; PYHIN1 (BioGRID) [PMID 28077445]; QRICH2 (DIP) [PMID 23995757]; RAB3GAP1 (BioGRID) [PMID 35831314]; RAD50 (IntAct) [PMID 17500065]; RAN (BioGRID) [PMID 35831314]; RB1 (BioGRID/HPRD) [PMID 7558034]; RBBP4 (DIP/BioGRID) [PMID 22231400, 23995757, 35831314]; RBBP7 (DIP/BioGRID) [PMID 22231400, 35831314]; RBM15B (BioGRID) [PMID 23508102, 35271311]; RECQL4 (BioGRID) [PMID 29229926]; RERE (BioGRID) [PMID 24981860, 33961781]; RNF123 (BioGRID) [PMID 29676528]; RNF2 (BioGRID) [PMID 35831314].
RBBP5 interacts with RPL13A (BioGRID) [PMID 37689310]; RPL37A (IntAct/BioGRID) [PMID 24981860, 28514442, 33961781]; RPLP2 (BioGRID) [PMID 23508102]; RPN1 (IntAct) [PMID 28877994]; RPRD1B (IntAct) [PMID 28877994]; RPS25 (BioGRID) [PMID 37689310]; RPS27A (IntAct) [PMID 31485071]; RPSA (IntAct) [PMID 28877994]; RRBP1 (IntAct) [PMID 28877994]; RRS1 (BioGRID) [PMID 37689310]; RSPRY1 (IntAct) [PMID 28877994]; RUNX1 (BioGRID) [PMID 28533407]; RUVBL1 (BioGRID) [PMID 35831314]; RUVBL2 (BioGRID) [PMID 35831314]; S100A9 (BioGRID) [PMID 37689310]; SAFB (IntAct) [PMID 28877994]; SAP18 (BioGRID) [PMID 35831314]; SAP30 (BioGRID) [PMID 35831314]; SATB2 (DIP) [PMID 23995757]; SDC4 (IntAct) [PMID 28877994]; SEC13 (IntAct) [PMID 28877994]; SEC23A (IntAct) [PMID 28877994]; SEC23B (IntAct) [PMID 28877994]; SEC24C (IntAct) [PMID 28877994]; SEH1L (IntAct) [PMID 28877994].
RBBP5 interacts with SEMA7A (IntAct) [PMID 28877994]; SENP3 (BioGRID) [PMID 24930734]; SEPHS1 (IntAct) [PMID 28877994]; SEPTIN2 (IntAct) [PMID 28877994]; SEPTIN7 (IntAct) [PMID 28877994]; SERPINH1 (IntAct) [PMID 28877994]; SESN2 (BioGRID) [PMID 33961781]; SET (IntAct) [PMID 28877994]; SETD1A (IntAct/DIP/BioGRID/HPRD) [PMID 16253997, 17355966, 17998332, 20305087, 20516061, 21653943 and 14 more]; SETD1B (IntAct/DIP/BioGRID) [PMID 17355966, 20516061, 23508102, 24981860, 26496610, 26886794 and 4 more]; SF1 (IntAct) [PMID 28877994]; SFPQ (IntAct) [PMID 28877994]; SGF29 (IntAct) [PMID 28877994]; SGTA (IntAct) [PMID 28877994]; SH3GL1 (IntAct) [PMID 28877994]; SH3KBP1 (IntAct) [PMID 28877994]; SHKBP1 (IntAct) [PMID 28877994]; SIN3A (BioGRID) [PMID 35831314]; SIPA1L3 (IntAct) [PMID 28877994]; SIRT6 (BioGRID) [PMID 34244565]; SLBP (IntAct) [PMID 28877994]; SMAD2 (BioGRID) [PMID 27566588]; SMAD3 (BioGRID) [PMID 27566588]; SMARCA1 (DIP) [PMID 23995757]; SMARCA2 (BioGRID) [PMID 35831314].
RBBP5 interacts with SMARCA5 (DIP/BioGRID) [PMID 23995757, 35831314]; SMARCB1 (BioGRID) [PMID 35831314]; SMARCC1 (BioGRID) [PMID 22939629, 35831314]; SMARCC2 (BioGRID) [PMID 35831314]; SMARCD1 (BioGRID) [PMID 22939629]; SMARCD2 (BioGRID) [PMID 22939629]; SMARCE1 (BioGRID) [PMID 22939629]; SMN1 (IntAct) [PMID 28877994]; SMN2 (IntAct) [PMID 28877994]; SMTN (IntAct/BioGRID) [PMID 28877994, 37689310]; SNRNP70 (IntAct) [PMID 28877994]; SNW1 (IntAct/BioGRID) [PMID 20467437, 28877994]; SNX9 (IntAct) [PMID 28877994]; SORBS1 (IntAct) [PMID 28877994]; SORBS2 (IntAct) [PMID 28877994]; SOX2 (IntAct/BioGRID) [PMID 30089852, 35140242]; SPECC1 (BioGRID) [PMID 31076518, 33961781]; SPEN (BioGRID) [PMID 37689310]; SPINT1 (IntAct) [PMID 28877994]; SPTAN1 (IntAct) [PMID 28877994]; SPTBN1 (IntAct) [PMID 28877994]; SQSTM1 (IntAct) [PMID 28877994]; SRC (IntAct) [PMID 28877994]; SRRM2 (IntAct/BioGRID) [PMID 28877994, 37689310]; SRRT (IntAct/BioGRID) [PMID 22939629, 28877994].
RBBP5 interacts with SSR1 (IntAct) [PMID 28877994]; SSRP1 (BioGRID) [PMID 35271311, 37689310]; STAU1 (BioGRID) [PMID 30948266]; STOML2 (IntAct) [PMID 28877994]; STON2 (IntAct) [PMID 28877994]; SUPT16H (BioGRID) [PMID 37689310]; SYMPK (DIP/BioGRID) [PMID 19136632, 35831314]; TAF4 (BioGRID) [PMID 35831314]; TAF6 (BioGRID) [PMID 35831314]; TAF7 (BioGRID) [PMID 35831314]; TBK1 (IntAct/BioGRID) [PMID 21903422]; TBR1 (IntAct/BioGRID) [PMID 35140242]; TBXT (IntAct/BioGRID) [PMID 35140242]; TCOF1 (BioGRID) [PMID 37689310]; TEAD1 (BioGRID) [PMID 37689310]; TGIF2LX (BioGRID) [PMID 37689310]; TNRC6A (BioGRID) [PMID 28813667]; TOP1 (BioGRID) [PMID 35271311]; TOP2A (BioGRID) [PMID 37689310]; TP53 (IntAct/DIP/BioGRID) [PMID 15960975, 19433796, 23870121]; TP53BP1 (IntAct/DIP) [PMID 17500065, 19433796]; TRIM28 (BioGRID) [PMID 29955894]; TRIM67 (BioGRID) [PMID 36215168]; TUBA1A (BioGRID) [PMID 12482968]; TUBA4A (BioGRID/HPRD) [PMID 12482968, 35831314].
RBBP5 interacts with TUBB (BioGRID/HPRD) [PMID 12482968, 35831314]; TXN (BioGRID) [PMID 37689310]; UBE2I (BioGRID) [PMID 24930734]; USF1 (BioGRID) [PMID 17846119, 21653943]; USP36 (BioGRID) [PMID 37689310]; UTP18 (IntAct) [PMID 15199122]; UTY (IntAct/DIP/BioGRID) [PMID 19047629, 19433796, 24981860]; VIRMA (BioGRID) [PMID 29507755]; VPS45 (HPRD) [PMID 17500065]; WAS (BioGRID) [PMID 20574068]; WDR24 (BioGRID) [PMID 33961781]; WDR33 (BioGRID) [PMID 26344197]; WDR5 (IntAct/DIP/BioGRID) [PMID 15199122, 15960974, 15960975, 16253997, 16603732, 16878130 and 37 more]; WDR59 (BioGRID) [PMID 33961781]; WDR5B (IntAct) [PMID 16603732]; WDR76 (BioGRID) [PMID 27248496]; WDR77 (DIP/HPRD) [PMID 16253997, 23995757]; WDR82 (IntAct/BioGRID/HPRD) [PMID 16253997, 20516061, 23508102, 23870121, 24981860, 31076518 and 1 more]; WDR82P1 (BioGRID) [PMID 16253997]; YEATS2 (BioGRID) [PMID 24981860, 37689310]; YY1 (IntAct/BioGRID) [PMID 35140242]; ZBTB8OS (BioGRID) [PMID 26344197]; ZC3H13 (BioGRID) [PMID 37689310]; ZNF280C (BioGRID) [PMID 37689310]; ZNF335 (IntAct/BioGRID) [PMID 19131338].
RBBP5 interacts with ZNF462 (DIP) [PMID 23995757]; ZNF512 (BioGRID) [PMID 37689310]; ZNF532 (BioGRID) [PMID 37689310]; ZRANB1 (BioGRID) [PMID 35944360]; ZZZ3 (BioGRID) [PMID 24981860].
RBBP5 is affected by zinc(2+) (IntAct) [PMID 14681455, 17500065, 22266653, 23508102, 25998713, 26886794 and 1 more].
RBBP5 is in a complex with ASH2L (IntAct/CORUM) [PMID 12482968, 12670868, 14681455, 14992727, 15199122, 15960974 and 14 more]; BOD1 (IntAct/CORUM) [PMID 12670868, 14681455, 22266653, 23508102, 25998713, 26886794 and 1 more]; BOD1L1 (IntAct/CORUM) [PMID 12670868, 14681455, 22266653, 23508102, 25998713, 26886794 and 1 more]; C17orf49 (CORUM) [PMID 15960975]; CHD3 (CORUM) [PMID 12453419]; CHD8 (CORUM) [PMID 15960975]; CPSF2 (CORUM) [PMID 12453419]; CUL4A (CORUM) [PMID 17041588]; CXXC1 (IntAct/CORUM) [PMID 12670868, 14681455, 17355966, 22266653, 23508102, 25998713 and 2 more]; DDB1 (CORUM) [PMID 17041588]; DPY30 (IntAct/CORUM) [PMID 12670868, 14681455, 14992727, 17500065, 21106533, 22266653 and 4 more]; E2F6 (CORUM) [PMID 15960975]; EFTUD2 (CORUM) [PMID 12453419]; HCFC1 (IntAct/CORUM) [PMID 12670868, 14681455, 15199122, 15960975, 22266653, 23508102 and 3 more]; HCFC2 (IntAct/CORUM) [PMID 12670868, 14681455, 22266653, 23508102, 25998713, 26886794 and 1 more]; HDAC1 (CORUM) [PMID 12453419]; HDAC2 (CORUM) [PMID 12453419]; HSPA4 (CORUM) [PMID 15960975]; INO80C (CORUM) [PMID 15960975]; KANSL1 (CORUM) [PMID 15960975]; KAT8 (CORUM) [PMID 15960975]; KDM1A (CORUM) [PMID 12453419]; KDM6A (IntAct/CORUM) [PMID 14681455, 17500065, 17761849, 22266653, 23508102, 25998713 and 2 more]; KDM6B (CORUM) [PMID 17825402]; KMT2A (IntAct/CORUM) [PMID 12453419, 14681455, 15199122, 15960975, 21106533, 22665483 and 4 more].
RBBP5 is in a complex with KMT2B (IntAct/CORUM) [PMID 14681455, 14992727, 17500065, 22266653, 23508102, 25998713 and 2 more]; KMT2C (IntAct/CORUM) [PMID 12482968, 14681455, 17500065, 17761849, 22266653, 23508102 and 3 more]; KMT2D (IntAct/CORUM) [PMID 12482968, 14681455, 15960974, 15960975, 17500065, 17761849 and 6 more]; LAS1L (CORUM) [PMID 15960975]; MBD3 (CORUM) [PMID 12453419]; MCRS1 (CORUM) [PMID 15960975]; MEN1 (IntAct/CORUM) [PMID 14681455, 14992727, 15199122, 22266653, 23508102, 25998713 and 2 more]; MGAM (CORUM) [PMID 15960975]; MTA2 (CORUM) [PMID 12453419]; N4BP2 (CORUM) [PMID 17761849]; NCOA6 (IntAct/CORUM) [PMID 12482968, 14681455, 17500065, 17761849, 22266653, 23508102 and 3 more]; OGT (CORUM) [PMID 23508102]; PAGR1 (IntAct/CORUM) [PMID 14681455, 17500065, 22266653, 23508102, 25998713, 26886794 and 1 more]; PAXIP1 (IntAct/CORUM) [PMID 14681455, 17500065, 17761849, 22266653, 23508102, 24486544 and 3 more]; PELP1 (CORUM) [PMID 15960975]; PHF20 (CORUM) [PMID 15960975]; PITX2 (CORUM) [PMID 24486544]; POLR2B (CORUM) [PMID 14992727]; PPP6R3 (CORUM) [PMID 17761849]; PROSER1 (CORUM) [PMID 17761849]; PRPF31 (CORUM) [PMID 15960975]; PSIP1 (CORUM) [PMID 23508102]; RAN (CORUM) [PMID 12453419]; RBBP4 (CORUM) [PMID 12453419]; RBBP7 (CORUM) [PMID 12453419].
RBBP5 is in a complex with RNF2 (CORUM) [PMID 15960975]; RUVBL1 (CORUM) [PMID 15960975]; SAP18 (CORUM) [PMID 12453419]; SAP30 (CORUM) [PMID 12453419]; SENP3 (CORUM) [PMID 15960975]; SERPIND1 (CORUM) [PMID 15199122]; SETD1A (IntAct/CORUM) [PMID 12670868, 14681455, 15960975, 17355966, 22266653, 23508102 and 3 more]; SETD1B (IntAct/CORUM) [PMID 12670868, 14681455, 17355966, 22266653, 23508102, 25998713 and 2 more]; SIN3A (CORUM) [PMID 12453419]; SMARCA2 (CORUM) [PMID 12453419]; SMARCA5 (CORUM) [PMID 12453419]; SMARCB1 (CORUM) [PMID 12453419]; SMARCC1 (CORUM) [PMID 12453419]; SMARCC2 (CORUM) [PMID 12453419]; SYMPK (CORUM) [PMID 12453419]; TAF1 (CORUM) [PMID 12453419, 15960975]; TAF12 (CORUM) [PMID 12453419]; TAF4 (CORUM) [PMID 15960975]; TAF6 (CORUM) [PMID 12453419, 15960975]; TAF7 (CORUM) [PMID 15960975]; TAF9 (CORUM) [PMID 12453419, 15960975]; TBP (CORUM) [PMID 12453419]; TEX10 (CORUM) [PMID 15960975]; TUBA4A (CORUM) [PMID 12482968]; TUBB (CORUM) [PMID 12482968].
RBBP5 is in a complex with WDR5 (IntAct/CORUM) [PMID 12453419, 12670868, 14681455, 14992727, 15199122, 15960974 and 13 more]; WDR82 (IntAct/CORUM) [PMID 12670868, 14681455, 17355966, 22266653, 23508102, 25998713 and 2 more]; ZNF281 (CORUM) [PMID 17761849]; ZNF335 (CORUM) [PMID 19131338].